Organism: Rattus norvegicus
Source: miEAA, GO Annotations indirect mature

microRNAs (3):
rno-miR-181c-5p, rno-miR-199a-5p, rno-miR-27a-3p

microRNA set: MHC class II biosynthetic process (GO:0045342)
